Shashi-Pena syndrome
Homo sapiens, Orphanet rare diseases and associated genes

Identifier: ORPHA:689408
Parent terms: is a Multiple congenital anomalies/dysmorphic syndrome-intellectual disability; is a Genetic multiple congenital anomalies/dysmorphic syndrome-intellectual disability

Associated genes (1):
- ASXL2 (ASXL transcriptional regulator 2): disease-causing germline mutation(s), PMID:27693232
